BBSome-mediated cargo-targeting to cilium
Homo sapiens, Harmonizome dataset Reactome Pathways 2024

Link: https://reactome.org/PathwayBrowser/#/R-HSA-5620922
Set type: pathway
Association: protein-pathway associations from curated pathways
Measurement: association by literature curation

Genes (23):
BBS4 SSTR3 CCT2 TTC8 CCT5 BBS12 MKKS BBS2 RAB3IP LZTFL1 BBS7 CCT4 CCT8 TCP1 BBS5 ARL6 BBIP1 BBS9 MCHR1 CCT3 BBS1 SMO BBS10
